Organism: Caenorhabditis elegans
Source: WormEnrichr library Phenotypes WormBase 2018
Set type: genes associated with a phenotype

Genes (15):
oma-1, gsk-3, vps-35, vps-26, mig-5, mes-1, vps-29, dsh-2, mom-1, mig-14, egl-20, src-1, mig-2, gad-1, lin-17

Set: cell division polarity variant WBPhenotype:0001235
